GUCY2C (Homo sapiens): relations recorded in curated interaction databases

GUCY2C interacts with ATP5IF1 (BioGRID) [PMID 33961781]; GUCA2A (HPRD) [PMID 10601865]; NHERF4 (IntAct/BioGRID/HPRD) [PMID 11950846]; PDZK1 (IntAct) [PMID 11950846]; SRC (IntAct/HPRD) [PMID 12649275, 31585087]; STAM2 (IntAct) [PMID 31585087]; STAP2 (IntAct) [PMID 31585087]; STXBP5L (BioGRID) [PMID 25002582]; TXK (IntAct) [PMID 31585087].